# cysteine-type aminopeptidase activity

Organism: Drosophila melanogaster
Source: Gene Ontology annotations
Aspect: molecular function
Evidence codes: IEA electronic annotation; ISS sequence or structural similarity

Catalysis of the hydrolysis of a single N-terminal amino acid residue from a polypeptide chain by a mechanism in which the sulfhydryl group of a cysteine residue at the active center acts as a nucleophile.

Genes annotated directly (3):
- CG13423 (uncharacterized protein): enables, IEA
- CG1440 (uncharacterized protein): enables, IEA
- CG33108 (uncharacterized protein): enables, ISS

Identifier: GO:0070005
Parent terms: is a aminopeptidase activity; is a cysteine-type exopeptidase activity
